# REACTOME_METABOLISM_OF_ANGIOTENSINOGEN_TO_ANGIOTENSINS

Organism: Mus musculus
Source: MSigDB 2026.2.Mm, Reactome pathways

Metabolism of Angiotensinogen to Angiotensins

Members (15):
- Ace (angiotensin I converting enzyme)
- Ace2 (angiotensin converting enzyme 2)
- Atp6ap2 (ATPase, H+ transporting, lysosomal accessory protein 2)
- Ces1d (carboxylesterase 1D)
- Cma1 (chymase 1, mast cell)
- Cpa3 (carboxypeptidase A3, mast cell)
- Cpb1 (carboxypeptidase B1)
- Cpb2 (carboxypeptidase B2)
- Ctsd (cathepsin D)
- Ctsg (cathepsin G)
- Ctsz (cathepsin Z)
- Enpep (glutamyl aminopeptidase)
- Gzmn (granzyme N)
- Mme (membrane metallo endopeptidase)
- Ren1 (renin 1 structural)

Exact source: R-MMU-2022377
